Disease: Hereditary bundle branch system defect
Species: Homo sapiens
Database: DisGeNET, all sources
UMLS: C1879286
Class: Disease or Syndrome

Score 0.3 or more (4):
- SCN5A (sodium voltage-gated channel alpha subunit 5)
- TRPM4 (transient receptor potential cation channel subfamily M member 4)
- NKX2-5 (NK2 homeobox 5)
- SCN1B (sodium voltage-gated channel beta subunit 1)

Score 0.1 to 0.3 (1):
- DSP (desmoplakin)

Score below 0.1, mostly text-mined (2):
KCNA7 NPRL3
